Gene list: ski complex
Species: Homo sapiens
Database: Harmonizome dataset COMPARTMENTS Text-mining Protein Localization Evidence Scores
Description: A protein complex that regulates RNA degradation by the exosome complex. In Saccharomyces the complex has a heterotetrameric stoichiometry consisting of one copy each of Ski2p and Ski3 and two copies of Ski8p. (Gene Ontology, GO_0055087)
Set type: cellular component
Association: protein-cellular component associations from automated text-mining of biomedical literature
Measurement: association by text-mining

Genes (24):
SKIC3, SKIC2, SKIC8, EXOSC3, PRDM16, DIS3, SNW1, VRK1, CTR9, LEO1, ZFYVE9, SMAD3, SKI, CDC73, SNRNP200, RPL3, SPO11, TGFB1, SMAD2, RBPJ, EEF1A1P6, DDX19B, PCLAF, EEF1A1
